# cerebrooculofacioskeletal syndrome 3

Organism: Rattus norvegicus
Source: Alliance of Genome Resources disease annotations
Evidence codes: IEA electronic annotation

A cerebrooculofacioskeletal syndrome that has material basis in homozygous mutation in the ERCC5 gene on chromosome 13q33.

Associated genes (1):
- Ercc5 (ERCC excision repair 5, endonuclease): implicated via orthology, IEA based on ERCC5 (Hsa)

Identifier: DOID:0080913
Synonyms: COFS3
Parent terms: is a cerebrooculofacioskeletal syndrome
